Organism: Homo sapiens
Source: MSigDB 2026.2.Hs, GO biological process

Members (8):
CNTF, GRN, MIR221, MIR222, MIR431, PTN, PUM2, SCARF1

Gene list: GOBP_POSITIVE_REGULATION_OF_NEURON_PROJECTION_REGENERATION
positive regulation of neuron projection regeneration
Exact source: GO:0070572
